Organism: Candida dubliniensis CD36
Source: Gene Ontology annotations
Aspect: molecular function
Evidence codes: IEA electronic annotation

Genes annotated directly (1):
- CD36_70460 (uncharacterized protein): enables, IEA

GO term: lncRNA binding
Binding to a long noncoding RNA (lncRNA).
Identifier: GO:0106222
Synonyms: long noncoding RNA binding
Parent terms: is a RNA binding
